PMC6822566 F1
Homo sapiens, Enrichr library PFOCR Pathways 2023

Study: PMC6822566
Set type: genes read from a pathway figure of a published paper
Resource: https://pfocr.wikipathways.org/

Genes (12):
C1S, C1S1, C1S2, C2, C3, C5, CD46, CD59, CD59B, FH, FLNB, TCN1
